Organism: Bos taurus
Source: Gene Ontology annotations
Aspect: molecular function
Evidence codes: IEA electronic annotation; ISS sequence or structural similarity

Genes annotated directly (4):
- HMGB1 (high mobility group box 1): enables, ISS
- HMGB2 (high mobility group box 2): enables, ISS
- PSIP1 (PC4 and SFRS1 interacting protein 1): enables, ISS
- TOP1 (DNA topoisomerase I): enables, IEA

GO term: supercoiled DNA binding
Binding to supercoiled DNA. For example, during replication and transcription, template DNA is negatively supercoiled in the receding downstream DNA and positively supercoiled in the approaching downstream DNA.
Identifier: GO:0097100
Parent terms: is a double-stranded DNA binding
